Organism: Homo sapiens
Source: ChEA3 tissue library, liver
Content: genes co-expressed with the factor in samples of this tissue

Co-expressed genes (300):
BORA, RBL1, DHX8, DCLRE1B, MARK3, MCM7, PANK2, RAD51, HK1, CIT, TBC1D22B, CDC7, C21orf58, CDCA4, KIF24, CDCA3, ZSCAN25, SLC7A5P1, PLK4, CDC25A, EZH2, POLQ, ZSCAN9, URB2, FANCG,
ORC1, ZNF8-ERVK3-1, LIG1, FBXO5, ADCY7, CDT1, WDHD1, ZNF394, BLM, SPECC1, SUPT16H, CTBP2, RNF144A, NUP93, HMGB2, DBF4, MTA2, ZNF317, SRSF2, QRICH1, LDB1, TRIM59, ARHGAP19, DNAJC9, SRSF1,
HEATR1, FAM53B, NCAPG, RPS3, ZKSCAN5, ALYREF, OSBPL3, MSH2, RAD51AP1, HJURP, JARID2, CHST11, FANCI, DTL, AGTPBP1, NUF2, NCAPH, ZNF783, KIFC1, PARPBP, STK11, UBAC1, ITPRIPL1, CIP2A, GAPVD1,
MTFR2, FANCE, GRK6, TICRR, UTP14A, PACC1, FBXO34, KIF15, RRM2, PPME1, CPSF6, KIF4A, NSD2, CDYL, ZGRF1, DLGAP5, ARHGAP11A, EFTUD2, KIF11, AMMECR1, QARS, ICAM4, NARF, TMPPE, ANKRD27,
RP11-381E24.1, ZNF398, KIF18A, GALNT10, DDX39A, SHCBP1, NUSAP1, TAF4B, GTF3C5, ZC3H18, STIL, H2AX, MFHAS1, RAD54L, KMT5A, DDX12P, AC004381.6, CKAP2L, LMNB1, ATP7A, LRR1, SPC24, DNAJC6, RP11-673E1.3, CCNB2,
PPOX, PTPN7, CENPO, E2F8, IFT172, INTS6L, SMC2, ANAPC7, TTK, TAL1, EXO1, BRPF1, MRE11, CPAP, DCAF15, CHEK1, MIS18BP1, TRAIP, VRK1, GYPC, ANAPC5, CENPE, WDR76, KIF23, CDC45,
WDR82, PIF1, RPL14, UBE2O, ATRIP, SNRNP40, GYPE, CDCA8, MKI67, C11orf21, IMPDH2, NDC80, CENPK, MIGA2, COPS3, AUNIP, ARL4A, METTL3, TEX10, IP6K1, GTPBP2, NPRL3, CTCF, ZNF207, CCNF,
KNTC1, SF3B3, ZNF668, GTSE1, HASPIN, KIF2C, CSNK1G2P1, PCNT, AC002543.2, ISY1, C8orf88, ITGA4, ABCF2, ADD2, TROAP, EIF3D, GYPB, PCNA, INPP5D, SMPD4, RACGAP1, DCAF16, CDC25C, SPTB, CCNA2,
KDM3B, MCM4, VN1R2, RHOQP1, LIN9, CENPF, HMMR, SEC22C, KCTD9P1, SGO2, MAFG, CDK1, PPEF2, MCM5, BICD2, RPSAP13, E2F3, KEL, PKMYT1, RCC2, ABCC5, DHX9, KLF1, RFESD, MND1,
ASPM, PMS2P3, TRIM28, BRCA2, LBR, AP4M1, ZNF646, TATDN2P2, STAT5A, DSTYK, DNMT1, CEP128, SF3B1, RIMBP3, MYBL2, BTRC, FUBP1, TGFBRAP1, CDCA2, SPN, RIF1, GAB3, DPY19L1P1, GYPA, CDC27,
FANCB, SP4, KCNH2, DPY19L2, PISD, INCENP, CFAP119, ZWINT, RPL10A, CHTF18, POLA2, DPY19L2P1, KDM4C, KLHDC4, RPSA, KIF14, CHAF1A, ANAPC1, ANKLE1, AGO2, RPL4, INTS4, SRSF3, HES6, CHD8,
SLC25A37, UBE2CP1, MLC1, SLC38A5, AREL1, RP11-165N19.2, SLC4A1, SMC4, CLHC1, BUB1, RHAG, KIF20B, RPS6KA1, SPATA9, KLHL18, CCNJP2, XRCC3, SLC36A1, ZNF786, RNF40, TPX2, DNA2, YOD1, DVL2, RPLP0

Transcription factor: NRF1 (nuclear respiratory factor 1)
